MYT1L (myelin transcription factor 1 like)
Homo sapiens, ChEA3 tissue library, ovary

Content: genes co-expressed with the factor in samples of this tissue

Co-expressed genes (300):
BTBD18 EMCN ASZ1 HMGB3P24 OR5F1 GTSF1L HMGB1P16 HNRNPA1P24 FBXO40 SPCS2P3 RP11-166J5.1 CH507-254M2.5 RP4-535B20.2 RP11-692C23.1 OR4C14P OR6C69P LARP1BP1 OR7G1 PSMB7P1 MIA NPAP1P3 CEACAMP2 RP11-294C11.10 AF121897.4 RP11-648L3.1
MTCYBP23 CDK4P1 RP11-266L9.1 KRT9 CYP4F25P MOCS1P1 H2AB1 SINHCAFP1 CA1 MARK3P1 RP5-1119A7.11 AC073063.10 MTATP6P20 RP11-403I13.9 CRIPTOP6 RP11-454H13.1 ALG1L14P KATNBL1P2 CTBP2P4 HMGB3P19 OR52B5P CCDC121 UBE3D MT1HL1 PRSS3P5
ZNF221 RP11-142L4.3 RP11-567G24.1 DNAAF1 RP11-738O11.9 FGD5P1 MTND5P10 RP11-353H3.1 GAPDHP27 TLCD2 PRELID3A BLOC1S1 FOSL1P1 RP11-440G2.2 AMZ2P2 HSPD1P15 OR7A17 RPS19P3 ZNF827 RP5-994D16.12 CABP4 CD207 TMC1 RAD51AP1P1 VDAC1P10
C11orf42 RPS10P18 RP3-399J4.4 EYA3 LENG9 HYAL4 SLC51B AP000662.9 RP11-366I13.3 TAF1B SLC24A1 ALG1L7P CIAO2A FAT2 RPL29P25 GPR22 C10orf143 AKR1B1P2 USP9Y TGM3 GPR26 NPM1P14 CRBN LCN15 FOXL2NB
UTP23 C3orf70 TMEM17 FAM162B ABTB2 TM4SF19 FHL5 PRIMPOL OR2G3 RPGRIP1L AURKAP1 LYSMD1 OR2W5 IQCJ MFSD2B CBY1 RP3-514P16.1 RP11-598D12.1 PCDHGA9 CLCP2 PNPO AKR1B1P1 RP5-981L23.2 BRD7P4 HMGB3P17
AC067940.1 GNAT2 ZFAND4 GPRASP3 ZNF383 CENPS-CORT LBHD1 RP11-317B17.4 GLB1L3 RP11-463H24.1 ADAMTS18 KRT8P15 DDX19A CCNI2 HK2P1 PIP5K1P1 SAXO5 SERPINB10 KCTD9 RP4-814D15.1 IDNK RP1-217P22.2 AADACL4 ELOCP33 AC000078.5
AOC1 CHD5 VAMP1 RP11-697N18.2 SLC17A4 C12orf60 ZNF750 AP005901.1 NIBAN3 OR2A42 HECW2 RP11-274B21.13 KLHL33 ZNF302 LAMB4 CA6 C7orf57 HTR1D CHMP3 MTND4P6 LYPD4 RP11-451G4.2 AREL1 L3MBTL1 CKAP2L
RP3-525L6.2 RP11-848P1.9 CES4A SLC25A48 MFHAS1 BTN3A2 SLC22A23 PHLPP1 LRRC34 TMEM168 RPS7P10 RNF222 ATP8A2 CLN3 UQCRHL RBBP6 ZNF887P FTLP6 GPR39 RP11-75A9.3 ZCWPW2 TMEM239 ADGRF1 RP11-291L19.1 SLC18A1
TTLL6 AGBL4 RGS3 P2RY8 CEP43 CHCHD4P4 TTYH1 WHAMMP3 RAC1P1 NPFFR1 AC009299.4 TM4SF20 TAMM41 SORCS1 GDAP1L1 RPL18P10 RP11-231C14.4 DYNC1I1 GCNA CH17-64J14.4 RP11-449H3.1 CHST6 SPMIP8 RP11-296A16.1 TAS2R39
INPP4A METTL2B LPAR4 FCF1P8 CSTL1 TBC1D3B CD3G PGBD4 CYB561 C13orf42 NCMAP NACA4P RP11-617J18.1 AC091493.1 SLC25A45 HOXB13 ZC3H12D RP11-386I23.1 KCNJ2 SHOX GSTM5 C8orf44-SGK3 CTD-2022H16.3 TMEM132B AC110299.5
SCGB3A2 CTC-527H23.1 ADD1 CNOT10 RP11-508N22.9 RP11-362F19.2 PRAMEF17 RP11-115L11.1 NCALD IKZF4 DNAJC12 PCDHB13 CCDC88B TAGLN2P1 SLFN12L GPM6A TUBBP10 SIGLEC10 RP11-218F4.2 ZMAT5 PAQR7 MYO15A AICDA KB-1980E6.2 NDUFA5
DMD RPS6P20 CYSRT1 CCDC32 GRHL1 PRCC PPIL3 RP11-597A11.4 SLC71A3P ATP7B BCL6 PCDHAC2 TATDN3 GEMIN6 STEEP1 AC006026.1 RP11-313J2.1 USP17L14P CTC-471F3.5 FAM91A1 IFFO1 RNF223 LRRC69 RP1-296G17.3 MAPK6P3
